# citarinostat

Organism: Homo sapiens
Source: Probes & Drugs

Targets (6):
- HDAC1 (histone deacetylase 1): inhibitor; biochemical pActivity 7.46; cellular pActivity 7.46
- HDAC2 (histone deacetylase 2): inhibitor; biochemical pActivity 7.35; cellular pActivity 6.5
- HDAC3 (histone deacetylase 3): inhibitor; biochemical pActivity 7.34; cellular pActivity 7.9
- HDAC6 (histone deacetylase 6): biochemical pActivity 6.81
- HDAC7 (histone deacetylase 7): biochemical pActivity 5.14
- HDAC8 (histone deacetylase 8): inhibitor; biochemical pActivity 6.86; cellular pActivity 6.77
